GO term: ribosomal protein S6 kinase activity
Species: Nakaseomyces glabratus CBS 138
Database: Gene Ontology annotations
Description: Catalysis of the reaction: ribosomal protein S6 + ATP = ribosomal protein S6 phosphate + ATP.
Identifier: GO:0004711
Parent terms: is a protein serine/threonine kinase activity
Aspect: molecular function
Evidence codes: IEA electronic annotation

Genes annotated directly (1):
- CAGL0B04301g: enables, IEA
